# Siderosis

Organism: Homo sapiens
Source: Enrichr library Rare Diseases GeneRIF Gene Lists
Set type: genes associated with a disease
Resource: https://www.ncbi.nlm.nih.gov/gene/about-generif

Genes (19):
ALAS2, CHI3L1, FTH1, GSTM1, HAMP, HBB, HEPH, HFE, HJV, INS, ISCU, MIR210, NT5C3A, SERPINA1, SERPINE1, SLC11A2, SLC40A1, TFRC, TNF
